Pathway: retinoic acid signaling pathway
Species: Homo sapiens
Database: Rat Genome Database Pathway Ontology annotations
Description: Retinoic acid, a vitamin A-derived metabolite, plays important roles in development and cell differentiation. All-trans retinoic acid (RA) binds to nuclear RA (RARs) and X (RXRs) receptor subtypes that once activated act as transcription factors.
Identifier: PW:0001014
Synonyms: RA signaling pathway
Parent terms: is a transcription factor mediated signaling pathway; is a vitamin A and metabolites signaling pathway; is a transcription pathway via transcription factor mediated signaling; part of vitamin A homeostasis
Evidence codes: IDA direct assay; TAS traceable author statement

Genes annotated directly (16):
- NCOA1 (nuclear receptor coactivator 1): TAS PMID:19471584
- NCOA2 (nuclear receptor coactivator 2): TAS PMID:19471584
- NCOA3 (nuclear receptor coactivator 3): TAS PMID:19471584
- NCOA6 (nuclear receptor coactivator 6): IDA PMID:10866662
- NCOR1 (nuclear receptor corepressor 1): TAS PMID:19471584
- NCOR2 (nuclear receptor corepressor 2): TAS PMID:19471584
- NRIP1 (nuclear receptor interacting protein 1): TAS PMID:19471584
- PRAME (PRAME nuclear receptor transcriptional regulator): TAS PMID:19471584
- PSMC5 (proteasome 26S subunit, ATPase 5): TAS PMID:19471584
- RARA (retinoic acid receptor alpha): TAS PMID:17132850; TAS PMID:17320364; TAS PMID:19471584
- RARB (retinoic acid receptor beta): TAS PMID:17132850; TAS PMID:17320364; TAS PMID:19471584
- RARG (retinoic acid receptor gamma): TAS PMID:17132850; TAS PMID:17320364; TAS PMID:19471584
- RXRA (retinoid X receptor alpha): TAS PMID:17132853; TAS PMID:17320364
- RXRB (retinoid X receptor beta): TAS PMID:17132853; TAS PMID:17320364
- RXRG (retinoid X receptor gamma): TAS PMID:17132853; TAS PMID:17320364
- TRIM24 (tripartite motif containing 24): TAS PMID:19471584
